Structure: rest of cranial mesonephric tubule
Species: Mus musculus
Database: Alliance of Genome Resources curated wild-type expression
Identifier: EMAPA:30565
Parent terms: part of cranial mesonephric tubule
Child terms with annotated genes: rest of cranial mesonephric tubule of male (4); rest of cranial mesonephric tubule of female (3)
Aspect: anatomical structure

Genes expressed here (14):
- Scnn1b (sodium channel, nonvoltage-gated 1 beta): (TS17, RNA in situ)
- Rps6ka6 (ribosomal protein S6 kinase A6): (TS17, RNA in situ)
- Greb1 (gene regulated by estrogen in breast cancer protein): (TS17, RNA in situ)
- Adamts5 (ADAM metallopeptidase with thrombospondin type 1 motif 5): (TS17, RNA in situ)
- Clp1 (CLP1, cleavage and polyadenylation factor I subunit): (TS17, RNA in situ)
- Svopl (SV2 related protein homolog (rat)-like): (TS17, RNA in situ)
- Mfap3 (microfibrillar-associated protein 3): (TS17, RNA in situ)
- Pcnt (pericentrin (kendrin)): (TS17, RNA in situ)
- Cdh4 (cadherin 4): (TS17, RNA in situ)
- Pepd (peptidase D): (TS17, RNA in situ)
- Ano1 (anoctamin 1, calcium activated chloride channel): (TS17, RNA in situ)
- Tgfbi (transforming growth factor, beta induced): (TS17, RNA in situ)
- Cthrc1 (collagen triple helix repeat containing 1): (TS17, RNA in situ)
- Dkk1 (dickkopf WNT signaling pathway inhibitor 1): (TS17, RNA in situ)

Further genes annotated to more specific terms (3):
Tgm5, Slc27a2, Fgf15
